Organism: Mus musculus
Source: miEAA, GO Annotations indirect mature

microRNAs (38):
mmu-miR-26a-5p mmu-miR-149-5p mmu-miR-539-3p mmu-miR-124-3p mmu-miR-449b mmu-miR-34a-5p mmu-miR-1195 mmu-miR-665-3p mmu-miR-449a-5p mmu-miR-3082-5p mmu-miR-669f-3p mmu-miR-759 mmu-miR-1946b mmu-miR-466f-3p mmu-miR-329-3p mmu-miR-34b-5p mmu-miR-5135 mmu-miR-669c-3p mmu-miR-1199-5p mmu-miR-223-3p mmu-miR-709 mmu-miR-466g mmu-miR-467f mmu-miR-7b-5p mmu-miR-1946a
mmu-miR-706 mmu-miR-381-3p mmu-miR-546 mmu-miR-34c-5p mmu-miR-139-5p mmu-miR-466q mmu-miR-362-3p mmu-miR-3089-5p mmu-miR-203-5p mmu-miR-190a-5p mmu-miR-298-5p mmu-miR-449c-5p mmu-miR-804

microRNA set: acrosome reaction (GO:0007340)
